Organism: Homo sapiens
Source: Enrichr library lncHUB lncRNA Co-Expression
Set type: genes whose expression correlates most with the named gene across public RNA-seq samples
Resource: https://amp.pharm.mssm.edu/lnchub/

Genes (100):
- ABCA9 (ATP binding cassette subfamily A member 9)
- ADAMTS2 (ADAM metallopeptidase with thrombospondin type 1 motif 2)
- ADAMTS5 (ADAM metallopeptidase with thrombospondin type 1 motif 5)
- ADAP2 (ArfGAP with dual PH domains 2)
- AIF1 (allograft inflammatory factor 1)
- ANGPTL2 (angiopoietin like 2)
- AXL (AXL receptor tyrosine kinase)
- BMP1 (bone morphogenetic protein 1)
- C1QA (complement C1q A chain)
- C1QB (complement C1q B chain)
- C1QTNF2 (C1q and TNF related 2)
- CALHM2 (calcium homeostasis modulator family member 2)
- CCIN (calicin)
- CCN5 (cellular communication network factor 5)
- CD14 (CD14 molecule)
- CD163L1 (CD163 molecule like 1)
- CD209 (CD209 molecule)
- CD248 (CD248 molecule)
- CD72 (CD72 molecule)
- CDC26 (cell division cycle 26)
- CERCAM (cerebral endothelial cell adhesion molecule)
- CLEC3B (C-type lectin domain family 3 member B)
- CMKLR1 (chemerin chemokine-like receptor 1)
- CMKLR2 (chemerin chemokine-like receptor 2)
- CMTM3 (CKLF like MARVEL transmembrane domain containing 3)
- COL5A1 (collagen type V alpha 1 chain)
- COL6A1 (collagen type VI alpha 1 chain)
- COL6A2 (collagen type VI alpha 2 chain)
- COLGALT1 (collagen beta(1-O)galactosyltransferase 1)
- COPZ2 (coat protein complex I subunit zeta 2)
- DAPK3 (death associated protein kinase 3)
- DCN (decorin)
- DIRC1 (disrupted in renal carcinoma 1)
- DNLZ (DNL-type zinc finger)
- DPT (dermatopontin)
- EBF1 (EBF transcription factor 1)
- EMILIN2 (elastin microfibril interfacer 2)
- EMP3 (epithelial membrane protein 3 (MAM blood group))
- EXOSC7 (exosome component 7)
- FAM180B (family with sequence similarity 180 member B)
- FAP (fibroblast activation protein alpha)
- FBLN2 (fibulin 2)
- FBN1 (fibrillin 1)
- FGF16 (fibroblast growth factor 16)
- FLRT2 (fibronectin leucine rich transmembrane protein 2)
- FOLR2 (folate receptor beta)
- FSTL1 (follistatin like 1)
- GPX8 (glutathione peroxidase 8 (putative))
- HSPA12B (heat shock protein family A (Hsp70) member 12B)
- HTRA3 (HtrA serine peptidase 3)
- ISLR (immunoglobulin superfamily containing leucine rich repeat)
- JDP2 (Jun dimerization protein 2)
- LINC03041 (long independently transcribed non-coding RNA 3041)
- LMX1A (LIM homeobox transcription factor 1 alpha)
- LOXL1 (lysyl oxidase like 1)
- LSP1 (lymphocyte specific protein 1)
- LYVE1 (lymphatic vessel endothelial hyaluronan receptor 1)
- MEDAG (mesenteric estrogen dependent adipogenesis)
- METRNL (meteorin like, glial cell differentiation regulator)
- MFAP5 (microfibril associated protein 5)
- MMP2 (matrix metallopeptidase 2)
- MRC2 (mannose receptor C-type 2)
- MS4A4A (membrane spanning 4-domains A4A)
- MXRA8 (matrix remodeling associated 8)
- OLFML2B (olfactomedin like 2B)
- OR6K2 (olfactory receptor family 6 subfamily K member 2)
- P3H1 (prolyl 3-hydroxylase 1)
- P3H3 (prolyl 3-hydroxylase 3)
- P4HA3 (prolyl 4-hydroxylase subunit alpha 3)
- PCOLCE (procollagen C-endopeptidase enhancer)
- PI16 (peptidase inhibitor 16)
- PLAC9 (placenta associated 9)
- PLEKHF1 (pleckstrin homology and FYVE domain containing 1)
- PLEKHO1 (pleckstrin homology domain containing O1)
- PMP22 (peripheral myelin protein 22)
- PODN (podocan)
- POSTN (periostin)
- PRRG3 (proline rich and Gla domain 3)
- PRRX1 (paired related homeobox 1)
- PTGIS (prostaglandin I2 synthase)
- RAB32 (RAB32, member RAS oncogene family)
- RAB3IL1 (RAB3A interacting protein like 1)
- RABAC1 (Rab acceptor 1)
- RCN3 (reticulocalbin 3)
- RECK (reversion inducing cysteine rich protein with kazal motifs)
- RHCE (Rh blood group CcEe antigens)
- S1PR2 (sphingosine-1-phosphate receptor 2)
- SCARA5 (scavenger receptor class A member 5)
- SIGLEC1 (sialic acid binding Ig like lectin 1)
- SMG9 (SMG9 nonsense mediated mRNA decay factor)
- SNX21 (sorting nexin family member 21)
- TEX29 (testis expressed 29)
- TNXB (tenascin XB)
- TRAM2 (translocation associated membrane protein 2)
- TWIST1 (twist family bHLH transcription factor 1)
- TWIST2 (twist family bHLH transcription factor 2)
- VASN (vasorin)
- VEGFD (vascular endothelial growth factor D)
- WNT2 (Wnt family member 2)
- ZNF668 (zinc finger protein 668)

Gene set: LINC01048
